Organism: Sus scrofa
Source: Gene Ontology annotations
Aspect: biological process
Evidence codes: IBA biological aspect of ancestor; IEA electronic annotation

Genes annotated directly (4):
- PRKDC (protein kinase, DNA-activated, catalytic subunit): involved in, IBA
- TCF3 (transcription factor 3): involved in, IBA
- LIG4 (DNA ligase 4): involved in, IBA
- NHEJ1 (non-homologous end joining factor 1): involved in, IEA

Further genes annotated to more specific terms (2):
SMC4, SMC2

GO term: immunoglobulin V(D)J recombination
The process in which immunoglobulin gene segments are recombined within a single locus utilizing the conserved heptamer and nonomer recombination signal sequences (RSS). For immunoglobulin heavy chains V, D, and J gene segments are joined, and for immunoglobulin light chains V and J gene segments are joined.
Identifier: GO:0033152
Synonyms: immunoglobulin V(D)J joining
Parent terms: is a somatic recombination of immunoglobulin gene segments; is a V(D)J recombination
Child terms with annotated genes: immunoglobulin heavy chain V-D-J recombination (2)
